Goodman syndrome
Homo sapiens, Enrichr library Rare Diseases AutoRIF ARCHS4 Predictions

Set type: genes associated with a disease
Resource: https://amp.pharm.mssm.edu/geneshot/

Genes (200):
RARA, SLC43A2, KDM2A, R3HDM4, ARAP1, RAB35, MAPKAPK2, BCL3, MCL1, LAMP1, FCGRT, CCR1, LILRB3, WAS, WDTC1, SIGLEC9, ARHGEF1, STAT6, WDR81, ARHGAP30, RNF19B, NFAM1, STK40, ADAR, CTSS,
GAA, EHBP1L1, OSCAR, ELF4, TNFAIP2, RXRA, TOM1, ARHGAP45, TEP1, IGF2R, NFKB2, SPI1, XAB2, HLA-B, RIN3, STAT5B, GRK2, PNPLA6, MYO9B, ZNF710, MAP3K3, TYMP, SIRPA, HCLS1, NOP9,
THEMIS2, NUCB1, PILRA, LAPTM5, NOD2, STXBP2, RAB5C, PACSIN2, ANXA11, IL13RA1, SUN2, UPF1, TNFRSF1B, USP19, ISY1-RAB43, NLRC5, FLII, CHST15, CD4, KDM5C, SECTM1, SQOR, MOGS, ADGRE5, ABTB1,
SLC6A6, TGOLN2, TRIM25, TLR2, ITGAX, RIPK1, TRAPPC14, NPL, TLN1, TRAPPC10, TNFRSF1A, ZDHHC18, FMNL1, N4BP1, MYO1F, MGAT1, VSIR, IL10RA, GPSM3, TLR8, ARRB2, GRK6, EMILIN2, PPM1M, ARHGAP27,
LCP1, KHNYN, SEPTIN9, AP5B1, ARHGEF11, LILRB2, BCL6, STX11, SLC15A3, ELL, PPP6R1, GBP2, RPS6KA1, ANAPC2, SMAP2, PSAP, LRCH4, CSF2RB, ZNF592, CTSZ, DNM2, TNFRSF14, OGFR, RAPGEF1, HLA-E,
SH3BP1, HLA-A, GMIP, PLCB2, PICALM, PIK3R5, TBC1D2B, CHMP4B, LRRC25, FBRS, PRKCD, TCIRG1, NCF2, MAN2B1, HELZ2, GAK, EHD1, DENND4B, ZDHHC5, NBEAL2, ACSL1, TNIP1, UNC93B1, C5AR1, FURIN,
LYN, APH1A, NINJ1, GRN, PARP10, TMBIM1, FGR, IL17RA, PPP1R18, DCAF15, PBX2, HCK, NADK, LITAF, APOBR, CYTH1, XPO6, AQP9, CEBPB, ACIN1, MED25, SBNO2, TAP1, IFNGR2, ZNF865,
RELB, EFHD2, NCF1B, AOAH, CTDSP1, GRAMD1A, ADAM8, PLEKHO2, TGFB1, LRP10, VASP, TFE3, CSK, IL6R, SUPT6H, PTPRJ, TYK2, CMTR1, TMEM127, CYTH4, PHRF1, ARHGEF2, KLF13, GNAI2, ABCD1
